Organism: Drosophila melanogaster
Source: Alliance of Genome Resources disease annotations
Evidence codes: IEA electronic annotation

Associated genes (1):
- Tcs6 (Threonyl-carbamoyl synthesis 6): implicated via orthology, IEA based on LAGE3 (Hsa)

Disease: Galloway-Mowat syndrome 2
A Galloway-Mowat syndrome that has material basis in hemizygous mutation in the LAGE3 gene on chromosome Xq28.
Identifier: DOID:0080244
Synonyms: Galloway-Mowat syndrome 2, X-linked; GAMOS2; LAGE3-RELATED CONDITION
Parent terms: is a X-linked recessive disease; is a Galloway-Mowat syndrome
